Gene class: Single cell expression cluster 9: T-cells - Adaptive immunity: Regulation
Species: Homo sapiens
Database: Human Protein Atlas

Genes (281):
AAK1 ABTB3 ACBD5 ACVR2A ADAT1 ADPRM ANKRD13C AP3M2 APBA3 ARHGDIB ASF1A ASXL2 ATG10 ATM ATP8B2 ATXN1 BCL11B BCL2 BCL9L BICDL1 BICRA BRD9 C9orf78 CA5B CALCB
CAMK4 CASK CASP8 CC2D1B CCDC66 CCL1 CCND3 CCR4 CCR8 CCR9 CD2 CD28 CD3D CD3E CD3G CD40LG CD5 CD6 CDC14A CDC42SE2 CDKN1B CEP120 CERK CLEC2D CNOT6L
CRTC3 CRYBG1 CTLA4 CXCL13 CXCR3 CXCR6 DENND6A DGKA DUSP4 EDAR EED EML4 ENSG00000249590 ENSG00000272980 ENSG00000289723 ENSG00000289809 EPC1 ERFL ERP27 ETS1 EVI2A EVL FAS FLT3LG FOXP3
FYRD1 G3BP2 GALM GCC2 GCNT4 GLB1 GOLGA8B GPR171 GPR174 GPR25 GPR55 GPRIN3 GSPT1 HERPUD2 HLA-A ICOS IKBKE IL17A IL17F IL21 IL22 IL26 IL2RA IL4 IL7R
IL9R ITK KLF12 KRT73 KRTAP12-3 LAG3 LCK LCT LDLRAD4 LEF1 LEPROTL1 LIME1 LINS1 MAN1C1 MAP3K4 MAPK1IP1L MCUB MFSD6 MLLT3 MPZL3 MRPL1 N4BP2 NCK2 NDFIP1 NEMP2
NOP58 NPAT NR3C1 OCM ODF2L OGT OR10R2 OR2V2 OR4F6 OSTF1 OXCT1 OXNAD1 PAK2 PAPOLG PBX4 PBXIP1 PCED1B PCSK7 PDCL3 PHF11 PIK3IP1 PKIA PMCH PPP1R2 PPP2R5C
PRKCQ PRPF38B PRPF39 PRR14 PSMA1 PTGER4 PYGO2 PZP RAB33A RAP1A RASGRP1 RBMS1 RCAN3 RGPD2 RGS1 RTKN2 SARAF SATB1 SEPTIN1 SEPTIN6 SGTB SIRAL2 SIRPG SIT1 SKAP1
SLAMF6 SLC1A4 SLFN5 SP4 SPOCK2 STAM STYX TARS3 TATDN2 TC2N TCF7 TESPA1 THAP1 THEM4 TIGIT TMEM43 TNFRSF4 TNFRSF9 TNFSF8 TRABD2A TRAC TRAJ12 TRAJ21 TRAJ24 TRAJ38
TRAJ9 TRAT1 TRAV1-1 TRAV1-2 TRAV10 TRAV12-1 TRAV12-2 TRAV12-3 TRAV13-1 TRAV13-2 TRAV14DV4 TRAV16 TRAV17 TRAV19 TRAV2 TRAV20 TRAV21 TRAV22 TRAV23DV6 TRAV24 TRAV25 TRAV26-1 TRAV26-2 TRAV27 TRAV29DV5
TRAV3 TRAV30 TRAV34 TRAV36DV7 TRAV38-1 TRAV39 TRAV4 TRAV40 TRAV41 TRAV5 TRAV6 TRAV8-1 TRAV8-2 TRAV8-3 TRAV8-4 TRAV8-6 TRAV9-2 TRBC1 TRBC2 TRBV12-4 TRBV14 TRBV18 TRBV19 TRBV2 TRBV20-1
TRBV23-1 TRBV24-1 TRBV27 TRBV28 TRBV29-1 TRBV3-1 TRBV30 TRBV4-1 TRBV5-1 TRBV5-4 TRBV6-3 TRBV6-6 TRBV7-2 TRBV7-9 TRBV9 TRIM24 TRIM4 TTC33 UBASH3A UBE4A USP20 WNT1 ZBTB14 ZBTB25 ZC3H12D
ZC3H8 ZFP36L2 ZNF101 ZNF48 ZNF80 ZNF831
